Organism: Mus musculus
Source: miEAA, NPInter mature

microRNAs (3):
- mmu-miR-425-5p
- mmu-miR-489-3p
- mmu-miR-590-5p

microRNA set: Ints12
